REACTOME_OREXIN_AND_NEUROPEPTIDES_FF_AND_QRFP_BIND_TO_THEIR_RESPECTIVE_RECEPTORS
Mus musculus, MSigDB 2026.2.Mm, Reactome pathways

Orexin and neuropeptides FF and QRFP bind to their respective receptors

Exact source: R-MMU-389397

Members (9):
- Npffr2 (neuropeptide FF receptor 2)
- Qrfpr (pyroglutamylated RFamide peptide receptor)
- Npffr1 (neuropeptide FF receptor 1)
- Hcrt (hypocretin)
- Qrfp (pyroglutamylated RFamide peptide)
- Qrfprl (pyroglutamylated RFamide peptide receptor like)
- Npff (neuropeptide FF-amide peptide precursor)
- Hcrtr2 (hypocretin (orexin) receptor 2)
- Hcrtr1 (hypocretin (orexin) receptor 1)
